Organism: Schizosaccharomyces pombe
Source: PomBase single-locus phenotype annotations

Genes whose perturbation gives this phenotype (1):
- clr4 (histone lysine H3-K9 methyltransferase (Suv39) Clr4): clr4-delta4 (partial_amino_acid_deletion, Not assayed or wild type, Western blot assay) PMID:31468675; clr4-delta2 (partial_amino_acid_deletion, Not assayed or wild type, Western blot assay) PMID:31468675; clr4-delta3 (partial_amino_acid_deletion, Not assayed or wild type, Western blot assay) PMID:31468675

Phenotype: abolished ubiquitin binding
A molecular function phenotype in which binding to ubiquitin by a gene product (usually a protein) in a mutant does not occur. The affected gene product may be encoded by the mutated gene, or by a different gene.
Identifier: FYPO:0007077
Synonyms: ubiquitin binding abolished
Parent terms: is a abnormal molecular function
